DNA damage checkpoint signaling
Aspergillus nidulans FGSC A4, Gene Ontology annotations

A signal transduction process that contributes to a DNA damage checkpoint.

Identifier: GO:0000077
Synonyms: DNA damage checkpoint; signal transduction involved in DNA damage checkpoint
Parent terms: is a DNA integrity checkpoint signaling; is a signal transduction in response to DNA damage
Child terms with annotated genes: mitotic DNA damage checkpoint signaling (15)
Aspect: biological process
Evidence codes: IBA biological aspect of ancestor; IEA electronic annotation; IGI genetic interaction

Genes annotated directly (6):
- ANIA_03620 (putative DNA repair protein Rad1): involved in, IBA; IEA
- ANIA_04279 (protein chkB): involved in, IBA
- ANIA_06044 (cyclin-dependent serine/threonine protein kinase npkA): acts upstream of or within, IGI with AspGD:ASPL0000066809 PMID:15342504
- atrA (protein kinase MEC1): involved in, IBA | acts upstream of or within, IGI with AspGD:ASPL0000031843 PMID:10747054
- dot1 (histone methyltransferase DOT1): involved in, IBA; IEA
- tel1: involved in, IBA

Genes annotated directly: involved in, IEA (5):
- ANIA_05165 (protein uvsD)
- cpcC (serine/threonine-protein kinase gcn2)
- bimG
- ANIA_06616 (protein nuvG)
- ANIA_05494 (serine/threonine protein kinase chkA)

Further genes annotated to more specific terms (12):
- ANIA_00556 (MRX complex nuclease subunit)
- ANIA_00872 (DNA replication initiation factor CDC45)
- ANIA_03372 (protein scaA)
- ANIA_03450 (serine/threonine protein kinase CDC7)
- ANIA_03619 (MRX complex DNA-binding subunit)
- ANIA_04571 (uncharacterized protein)
- ANIA_06878 (uncharacterized protein)
- ANIA_06896 (BRCT domain protein)
- ANIA_07563 (protein chkC)
- ANIA_07737 (serine/threonine protein kinase mek1)
- ANIA_08876 (putative cell cycle checkpoint protein Rad17)
- mus81
